# pirouette frequency variant

Organism: Caenorhabditis elegans
Source: WormBase phenotype annotations

Animals exhibit variations in the number of directional changes over time from that observed for control animals.

Genes whose perturbation gives this phenotype (3):
- che-2 (WD_REPEATS_REGION domain-containing protein): (allele) WBPaper00038487
- osm-6 (Intraflagellar transport protein 52 C-terminal domain-containing protein): (allele) WBPaper00038487
- pdf-1 (Pigment dispersing factor homolog pdf-1): (allele) WBPaper00031656

Identifier: WBPhenotype:0001715
Parent terms: is a pirouette variant
